Organism: Mus musculus
Source: miEAA, miRPathDB GO Biological process mature

microRNAs (2):
mmu-miR-142a-5p mmu-miR-186-5p

microRNA set: endothelial cell chemotaxis
